# ELOA3 (elongin A3, pseudogene)

Organism: Homo sapiens
Source: RegNetwork

Targets (2):
- ELOC (elongin C)
- ELOB (elongin B)
